Organism: Homo sapiens
Source: Human Phenotype Ontology gene annotations

Genes with this phenotype in their diseases (1):
- RPIA (ribose 5-phosphate isomerase A): ribose-5-P isomerase deficiency (OMIM:608611)

Phenotype: Increased level of ribitol in urine
An increase in the level of ribitol in the urine. Ribotol is a crystalline pentose alcohol (C5H12O5) and is a metabolic end product formed by the reduction of ribose.
Identifier: HP:0410070
Parent terms: is a Abnormal urine carbohydrate level
